# clustering of voltage-gated calcium channels (GO:0070073)

Organism: Mus musculus
Source: miEAA, GO Annotations indirect mature

microRNAs (24):
- mmu-miR-764-3p
- mmu-miR-466q
- mmu-miR-139-5p
- mmu-miR-7068-3p
- mmu-miR-329-3p
- mmu-miR-665-3p
- mmu-miR-7023-3p
- mmu-miR-539-5p
- mmu-miR-1843b-5p
- mmu-miR-1894-3p
- mmu-miR-3108-5p
- mmu-miR-3089-5p
- mmu-miR-804
- mmu-miR-382-5p
- mmu-miR-466f-3p
- mmu-miR-759
- mmu-miR-3082-5p
- mmu-miR-1195
- mmu-miR-362-3p
- mmu-miR-5135
- mmu-miR-467f
- mmu-miR-466i-3p
- mmu-miR-7018-3p
- mmu-miR-669c-3p
